Organism: Homo sapiens
Source: ChEA3, Enrichr query co-occurrence library
Content: the 300 genes that most often appear with the factor in gene lists submitted for enrichment analysis

Co-occurring genes (297):
ESR1, EGR1, FOS, NCOA3, JUN, CCND1, EGFR, DLEC1, PTP4A3, MYC, DDR2, PPARG, IGF1, AURKB, FGFR1, PXDN, THBS1, IGFBP5, CXCL12, BHLHE40, BCL2, CXCL10, CDKN1A, KLF4, PCDHB16,
FN1, NR3C1, IRS1, GJA1, CCN2, PIK3R1, IGFBP3, KIT, VEGFA, CD44, SOX9, LRIG1, CCND2, LPL, LPAR1, ZBTB16, COL1A1, PDGFRA, CHEK2, C3, GHR, PTGS2, COL1A2, CAV1, TP53,
HOOK2, TIMP3, SMAD3, CLU, GATA3, STAT3, MAF, DCN, ALDH1A1, PDPK1, STAT1, AHNAK, CXXC1, BCL6, VCAM1, MEF2C, SERPINB8, TXNIP, NFIA, IRS2, MMP2, SERPINE1, TGFB2, DUSP12, FBN1,
NFIB, FANCA, SGK1, VCAN, PRNP, FOXO1, CTNNB1, ATF3, TINAGL1, CEBPB, CDH2, IGF1R, ID3, PPARGC1A, NR4A1, ADAMTS1, MET, BMP4, IGFBP4, CD36, NR3C2, ABCA1, TGFBR3, MGP, CEBPA,
SFRP1, POLR2D, RORA, NTRK2, NRP1, EPAS1, MME, NR4A2, DMD, ETS1, SLIT2, KDR, EGR2, CCL2, VDR, PLPP3, FST, EFEMP1, FMO4, TNC, AKAP12, CCN1, OGN, AHR, FGFR2,
CADPS2, CYP1B1, ADRB2, CXCR4, PDGFRB, TCF7L2, PDK4, RUNX1, CDH11, HIF1A, CFH, SDC2, MYLK, ID4, ENPP2, VIM, LIFR, PGR, THRB, WNT5A, PKN1, EDN1, BRCA1, GFRA1, GSN,
COL4A1, NPRL3, ITPR1, KLF9, JUNB, COL5A1, ANGPT1, DUSP6, TGFBI, INHBA, MAFB, VLDLR, PLPPR3, APOE, SERPINE2, COL3A1, DPYSL2, PRKCA, MRTFA, CEBPD, ID2, GSTM1, MITF, ID1, ANXA1,
TNS1, BDNF, ACTA2, GRB14, FZR1, SELENOP, NDRG1, PBX1, MLF2, MAOA, DDIT4, ADM, NR2F1, FOSB, SPARC, SOCS2, SLC40A1, RHOB, SGK3, COL5A2, TGM2, FOXA1, AGTR1, TSC22D3, DAB2,
BMP2, PRKG1, IGFBP2, ITGA6, VSIG2, ENPP1, RUNX2, PLXDC2, F2R, ERBB2, KCNMA1, PPARA, SULF1, FLT1, ABCB1, DAPK1, FAT4, EP300, RGS2, SYNPO2, EBF1, NR2F2, NOTCH1, SOX2, COL4A5,
DPYSL3, MATN2, BTG2, DUSP4, FSTL1, LOX, KRT18, ALCAM, DCLK1, NT5E, IGFBP6, SEMA5A, NIBAN1, HSPB1, MGLL, POLR1G, FOXO3, APOD, FHL2, LUM, LEF1, MGST1, CPE, EDNRB, NOTCH3,
PTN, G0S2, FGFR3, ERBB3, ETV1, LIMCH1, EMP1, MYB, NFKBIA, EFNB2, HMOX1, FGF1, MECOM, SLC4A4, TGFBR2, GPX3, ANK3, KITLG, TOP2A, ERBB4, CA2, IGF2, SLC7A2, FASN, HHAT,
COLEC12, AOX1, HSD11B1, LEPR, BCHE, CDK6, AFF3, EDIL3, ZBTB20, PTEN, CP, COL12A1, IRF1, KLF6, TLR4, TAGLN, TRPS1, SEMA3C, MAOB, GAS1, FKBP5, COL4A2

Transcription factor: AR (androgen receptor)
